# Oculocutaneous albinism type IV

Organism: Homo sapiens
Source: Harmonizome dataset DISEASES Text-mining Gene-Disease Association Evidence Scores 2025
Set type: disease
Association: gene-disease associations from automated text-mining of biomedical literature
Measurement: association by text-mining

Genes (63):
- SLC45A2 (solute carrier family 45 member 2)
- OCA2 (OCA2 melanosomal transmembrane protein)
- SLC24A5 (solute carrier family 24 member 5)
- LRMDA (leucine rich melanocyte differentiation associated)
- TYRP1 (tyrosinase related protein 1)
- TYR (tyrosinase)
- GPR143 (G protein-coupled receptor 143)
- DCT (dopachrome tautomerase)
- HPS3 (HPS3 biogenesis of lysosomal organelles complex 2 subunit 1)
- HPS6 (HPS6 biogenesis of lysosomal organelles complex 2 subunit 3)
- HPS5 (HPS5 biogenesis of lysosomal organelles complex 2 subunit 2)
- BLOC1S3 (biogenesis of lysosomal organelles complex 1 subunit 3)
- HPS4 (HPS4 biogenesis of lysosomal organelles complex 3 subunit 2)
- LYST (lysosomal trafficking regulator)
- MC1R (melanocortin 1 receptor)
- BLOC1S6 (biogenesis of lysosomal organelles complex 1 subunit 6)
- SLC45A4 (solute carrier family 45 member 4)
- TPCN2 (two pore segment channel 2)
- SLC24A4 (solute carrier family 24 member 4)
- SLC38A8 (solute carrier family 38 member 8)
- DTNBP1 (dystrobrevin binding protein 1)
- ASIP (agouti signaling protein)
- MITF (melanocyte inducing transcription factor)
- BLOC1S5 (biogenesis of lysosomal organelles complex 1 subunit 5)
- PMEL (premelanosome protein)
- HPS1 (HPS1 biogenesis of lysosomal organelles complex 3 subunit 1)
- MYO5A (myosin VA)
- AP3B1 (adaptor related protein complex 3 subunit beta 1)
- SLC45A1 (solute carrier family 45 member 1)
- MLPH (melanophilin)
- CRYBG1 (crystallin beta-gamma domain containing 1)
- ACO2 (aconitase 2)
- RAB27A (RAB27A, member RAS oncogene family)
- MFSD12 (major facilitator superfamily domain containing 12)
- AP3D1 (adaptor related protein complex 3 subunit delta 1)
- IRF4 (interferon regulatory factor 4)
- RAB38 (RAB38, member RAS oncogene family)
- LSM6 (LSM6 homolog, U6 small nuclear RNA and mRNA degradation associated)
- FRMD7 (FERM domain containing 7)
- KITLG (KIT ligand)
- PUM3 (pumilio RNA binding family member 3)
- RXFP3 (relaxin family peptide receptor 3)
- CLCN7 (Cl-/H+ antiporter 7)
- MLANA (melan-A)
- TSPAN10 (tetraspanin 10)
- SLC45A3 (solute carrier family 45 member 3)
- G6PC3 (glucose-6-phosphatase catalytic subunit 3)
- POMC (proopiomelanocortin)
- SLC24A1 (solute carrier family 24 member 1)
- ATP7A (ATPase copper transporting alpha)
- INAFM2 (InaF motif containing 2)
- PAX3 (paired box 3)
- POMP (proteasome maturation protein)
- INO80C (INO80 complex subunit C)
- CACNA1F (calcium voltage-gated channel subunit alpha1 F)
- LSM1 (LSM1 homolog, mRNA degradation associated)
- SOX10 (SRY-box transcription factor 10)
- ONECUT2 (one cut homeobox 2)
- TTC3 (tetratricopeptide repeat domain 3)
- TRPM1 (transient receptor potential cation channel subfamily M member 1)
- CAT (catalase)
- BLOC1S4 (biogenesis of lysosomal organelles complex 1 subunit 4)
- EDN3 (endothelin 3)
